Organism: Aspergillus nidulans FGSC A4
Source: Gene Ontology annotations
Aspect: cellular component
Evidence codes: IBA biological aspect of ancestor; IEA electronic annotation

Genes annotated directly (3):
- ANIA_06323 (protein nudM): part of, IBA
- nudF (dynein regulator nudF): part of, IEA
- nudG (dynein light chain nudG): part of, IEA

Further genes annotated to more specific terms (25):
ANIA_03589, nudA, ANIA_03724, klpA, ANIA_03721, ANIA_05343, kipB, nudI, uncB, ANIA_06187, kipA, ANIA_06875, ANIA_05022, uncA, ANIA_04917, ANIA_08563, ANIA_05815, ANIA_00715, ANIA_01333, ANIA_01953, ANIA_03124, nudE, ANIA_07578, ANIA_04664, ANIA_03185

GO term: microtubule associated complex
Any multimeric complex connected to a microtubule.
Identifier: GO:0005875
Parent terms: is a protein-containing complex; part of microtubule cytoskeleton
Child terms with annotated genes: dynactin complex (5); kinesin complex (11); dynein complex (6); chromosome passenger complex (3); HAUS complex (2)
